adult antennal lobe projection neuron DC3 adPN
Drosophila melanogaster, FlyBase phenotype annotations (phenotypic class, or the anatomical structure affected)

Adult uniglomerular antennal lobe projection neuron from the ad neuroblast (ALad1) lineage whose dendrites mainly innervate antennal lobe glomerulus DC3. This is the sixth cell type to be generated post-embryonically by neuroblast ALad1 (Yu et al., 2010). The axons of these neurons innervate a small area at the anterior edge of the lateral horn, in a similar region to VL2a and VA1lm PNs. There are around three of these per hemisphere, they fasciculate with the medial antennal lobe tract and they are cholinergic (Bates et al., 2020).

Identifier: FBbt:00040000
Synonyms: DC3 adPN; DC3_adPN; iACT (DC3); mALT (DC3)
Parent terms: is a secondary neuron; is a adult olfactory projection neuron; is a antennal lobe projection neuron to mushroom body; is a adult antennal lobe projection neuron to lateral horn; is a adult cholinergic neuron; is a adult uniglomerular antennal lobe projection neuron adPN

Genes whose perturbation gives this phenotype (2):
- Toll-6 (Toll-6): Toll-6<ex13> (somatic clone) PMID:25741726
- nub (nubbin): nub<2> PMID:17220884
